Disease: hereditary sensory and autonomic neuropathy
Species: Drosophila melanogaster
Database: Alliance of Genome Resources disease annotations
Description: A neuropathy characterized by axonal atrophy and degeneration, exclusively or predominantly affecting the sensory neurons, and variable autonomic dysfunction that has material basis in an inherited mutation. Loss of pain and temperature sensation is an early and predominant, but not universal, symptom.
Identifier: DOID:0050548
Synonyms: congenital sensory neuropathies; congenital sensory neuropathy; hereditary sensory and autonomic neuropathies; hereditary sensory neuropathies; hereditary sensory neuropathy; hereditary sensory radicular neuropathy
Parent terms: is a polyneuropathy; is a neuropathy; is a Nervous System Heredodegenerative Disorders; is a Nervous System Malformations
Child terms with annotated genes: autosomal recessive sensory neuropathy with spastic paraplegia (1); cerebellar ataxia, neuropathy, and vestibular areflexia syndrome (1); hereditary sensory and autonomic neuropathy type 7 (1); hereditary sensory and autonomic neuropathy type 6 (1); hereditary sensory and autonomic neuropathy type 2 (2); hereditary sensory and autonomic neuropathy type 1 (3); Marsili syndrome (1); hereditary sensory and autonomic neuropathy type 9 (1); familial dysautonomia (2)
Evidence codes: IEA electronic annotation

Associated genes (4):
- CCT4 (Chaperonin containing TCP1 subunit 4): implicated via orthology, IEA based on Cct4 (Rno)
- Spt-I (Serine palmitoyltransferase subunit I): implicated, CEA (P{UAS-Spt-I.C129W}unspecified) PMID:26395456; CEA (P{lacW}Spt-I<SH1626>|Df(2R)vg-B) PMID:26395456
- unc-104 (uncoordinated-104): implicated via orthology, IEA based on KIF1A (Hsa)
- Wnk (Wnk kinase): implicated via orthology, IEA based on WNK1 (Hsa)

Further genes annotated to more specific terms (10):
CCT5, shot, Gnf1, Elp1, Elp3, CG11141, zfh2, lace, para, atl
